# hsa-miR-1261

Organism: Homo sapiens
Source: Harmonizome dataset TargetScan Predicted Conserved microRNA Targets
Set type: microRNA
Association: target gene-microRNA associations predicted using conserved miRNA seed sequences
Measurement: association by computational motif search

microRNA 1261. microRNAs (miRNAs) are short (20-24 nt) non-coding RNAs that are involved in post-transcriptional regulation of gene expression in multicellular organisms by affecting both the stability and translation of mRNAs. miRNAs are transcribed by RNA polymerase II as part of capped and polyadenylated primary transcripts (pri-miRNAs) that can be either protein-coding or non-coding. The primary transcript is cleaved by the Drosha ribonuclease III enzyme to produce an approximately 70-nt stem-loop precursor miRNA (pre-miRNA), which is further cleaved by the cytoplasmic Dicer ribonuclease to generate the mature miRNA and antisense miRNA star (miRNA*) products. The mature miRNA is incorporated into a RNA-induced silencing complex (RISC), which recognizes target mRNAs through imperfect base pairing with the miRNA and most commonly results in translational inhibition or destabilization of the target mRNA. The RefSeq represents the predicted microRNA stem-loop. [provided by RefSeq, Sep 2009] (NCBI Entrez Gene Database, 100302228)

Genes (199):
HDAC3, CLDN1, CCDC92, PWWP2A, PTPRZ1, GTPBP4, KIF26B, VMA12, IL25, SETD2, KCNK12, KY, INSIG1, CCDC170, ANAPC11, EIF2A, ADAM30, USP6, TESMIN, PBX3, MIPOL1, SERPINA7, SUPT7L, CCNK, SOCS6,
FAM171A1, NETO1, TMCC1, CPXM2, MAML2, TANC2, ACTR3, AHCYL1, NPNT, AFF4, NFE2L1, OSBPL9, RNF43, KAT6A, DPH6, THAP6, FNDC5, TRPS1, SEPHS1, ZIC2, SRSF2, KIAA1958, SEC62, RS1, FGL2,
BMERB1, METAP2, ACAN, ZNF608, C15orf32, ORC4, ZNF740, SEMA6D, NRXN1, BOLL, TTC39C, MREG, ACTN2, PARP8, GGPS1, EIF4G2, ZNF382, DNAJC24, ATP2B2, ARMCX2, MAGI2, NIPBL, SLC2A12, MIER1, MAGT1,
SCAMP1, TSC22D2, CUX2, CALB1, UBR2, CDH6, UNC5B, EGFL8, CADPS2, HTR2C, OSBPL6, TTYH2, SP3, ADCYAP1, KRABD4, ZC3H12B, RNF170, BRCA1, C1QL3, NSD2, IRF2BP2, NREP, PRKD3, FBXO41, PPP2R2A,
ALDH1A2, TMEM108, STC2, CASP2, EIF4E3, PAX6, CAPN12, NHLH2, RALGPS1, SATB1, L2HGDH, FGD6, ZNF280C, CALM2, SMAD2, MEIS1, FZD8, DORIP1, RNF150, ARSB, ARID2, HNMT, RAB39B, LHX6, CPEB2,
TMEM33, UVRAG, TENM1, NF1, CEP85L, SCAI, PICALM, NOX1, FZD3, TACC1, SLAIN2, ARHGAP28, SLC19A2, GNB4, ZRANB1, NEGR1, MIER3, MAPK1, SDS, AEBP2, CHRNE, JOSD1, PRR14L, ABHD13, ETV1,
PTCD3, ARHGEF12, CLCN5, TTC28, THRB, ATP7A, RAP2B, BCL11A, LFNG, STXBP5, CCSER1, RPRD1A, NRP2, SAP30L, APBB2, TMEM267, S100PBP, IGF1, FRMPD4, KDM7A, FAM199X, MBNL3, ZC3H7B, SAR1B, ANKRD13C,
RCOR1, PHF8, CCDC85C, PTPRD, BCAT1, ZIC4, EXOC5, ZBTB34, TMEM181, AQP4, C21orf91, TBC1D14, PLXNA4, KPNA4, NOTCH2NLA, IPMK, ATP1B4, DCUN1D5, TRIQK, FECH, WNK3, CCDC71L, MCTS1, PLXNA2

Link: http://www.targetscan.org/cgi-bin/targetscan/vert_70/targetscan.cgi?mirg=hsa-miR-1261
